# hsa05221 Acute myeloid leukemia

Organism: Homo sapiens
Source: miEAA, miRWalk Pathways mature

microRNAs (148):
- hsa-let-7e-5p
- hsa-let-7c-5p
- hsa-miR-223-3p
- hsa-miR-155-5p
- hsa-miR-106b-5p
- hsa-miR-181d-5p
- hsa-miR-34c-5p
- hsa-miR-106a-5p
- hsa-miR-193a-5p
- hsa-miR-302c-3p
- hsa-miR-200a-3p
- hsa-miR-186-5p
- hsa-miR-423-3p
- hsa-miR-100-5p
- hsa-let-7f-5p
- hsa-let-7b
- hsa-miR-19a-3p
- hsa-miR-200c-3p
- hsa-miR-145-5p
- hsa-miR-374b-5p
- hsa-miR-877-3p
- hsa-miR-146a-5p
- hsa-miR-200b-3p
- hsa-miR-331-3p
- hsa-miR-101-3p
- hsa-miR-7-5p
- hsa-miR-569
- hsa-miR-324-3p
- hsa-miR-23b-3p
- hsa-miR-215-5p
- hsa-miR-93-3p
- hsa-miR-181c-5p
- hsa-miR-296-3p
- hsa-let-7b-5p
- hsa-miR-210-3p
- hsa-miR-218-5p
- hsa-miR-21-5p
- hsa-miR-96-5p
- hsa-miR-320b
- hsa-miR-423-5p
- hsa-miR-16-5p
- hsa-miR-128-3p
- hsa-miR-148b-3p
- hsa-miR-449a
- hsa-miR-184
- hsa-miR-425-5p
- hsa-miR-769-5p
- hsa-miR-133a-3p
- hsa-miR-708-5p
- hsa-miR-18a-3p
- hsa-miR-424-5p
- hsa-miR-1296-5p
- hsa-miR-615-3p
- hsa-miR-33a-5p
- hsa-miR-378a-5p
- hsa-miR-149-3p
- hsa-miR-29b-3p
- hsa-miR-1-3p
- hsa-miR-373-3p
- hsa-miR-15a-5p
- hsa-miR-98-5p
- hsa-miR-29c-3p
- hsa-miR-378a-3p
- hsa-miR-149-5p
- hsa-miR-429
- hsa-miR-19b-1-5p
- hsa-miR-877-5p
- hsa-miR-34b-3p
- hsa-miR-30c-5p
- hsa-miR-192-5p
- hsa-miR-195-5p
- hsa-miR-324-5p
- hsa-miR-34b-5p
- hsa-miR-29a-3p
- hsa-miR-449c-5p
- hsa-miR-125b-5p
- hsa-miR-451a
- hsa-miR-124-3p
- hsa-miR-365a-3p
- hsa-miR-483-5p
- hsa-miR-338-3p
- hsa-miR-1229-3p
- hsa-miR-135a-5p
- hsa-miR-26a-5p
- hsa-miR-15b-5p
- hsa-miR-17-5p
- hsa-miR-20b-5p
- hsa-let-7c
- hsa-miR-9-5p
- hsa-miR-183-5p
- hsa-miR-221-3p
- hsa-miR-141-3p
- hsa-miR-24-3p
- hsa-miR-99b-5p
- hsa-miR-302a-3p
- hsa-miR-27a-3p
- hsa-miR-30a-5p
- hsa-miR-503-5p
- hsa-miR-144-3p
- hsa-miR-1226-3p
- hsa-miR-744-5p
- hsa-miR-622
- hsa-miR-151a-3p
- hsa-miR-766-3p
- hsa-miR-103a-3p
- hsa-miR-222-3p
- hsa-miR-181b-5p
- hsa-miR-126-3p
- hsa-miR-346
- hsa-miR-28-5p
- hsa-miR-296-5p
- hsa-miR-143-3p
- hsa-miR-10b-5p
- hsa-miR-335-5p
- hsa-miR-217-5p
- hsa-miR-146b-5p
- hsa-miR-122-5p
- hsa-miR-99a-5p
- hsa-miR-20a-5p
- hsa-miR-199a-3p
- hsa-miR-30e-5p
- hsa-miR-497-5p
- hsa-miR-34a-5p
- hsa-miR-181a-5p
- hsa-miR-92a-3p
- hsa-miR-376a-3p
- hsa-miR-92b-3p
- hsa-miR-138-5p
- hsa-miR-302b-3p
- hsa-miR-93-5p
- hsa-miR-519d-3p
- hsa-miR-337-3p
- hsa-miR-26b-5p
- hsa-let-7g-5p
- hsa-miR-193b-3p
- hsa-miR-185-5p
- hsa-miR-302d-3p
- hsa-miR-330-5p
- hsa-miR-150-5p
- hsa-miR-125a-5p
- hsa-miR-320a-3p
- hsa-miR-520b-3p
- hsa-let-7a-5p
- hsa-miR-196a-5p
- hsa-miR-199a-5p
- hsa-miR-433-3p
- hsa-miR-191-5p
- hsa-miR-16-1-3p
